regulation of cell cycle G2/M phase transition
Rattus norvegicus, Gene Ontology annotations

Any signaling pathway that modulates the activity of a cell cycle cyclin-dependent protein kinase to modulate the switch from G2 phase to M phase of the cell cycle.

Identifier: GO:1902749
Parent terms: is a regulation of cell cycle phase transition
Regulates: regulates cell cycle G2/M phase transition
Child terms with annotated genes: regulation of G2/M transition of mitotic cell cycle (106); regulation of G2/MI transition of meiotic cell cycle (9); negative regulation of cell cycle G2/M phase transition (74); positive regulation of cell cycle G2/M phase transition (31)
Aspect: biological process
Evidence codes: IBA biological aspect of ancestor; IEA electronic annotation; ISO sequence orthology

Genes annotated directly (4):
- Cdk10 (cyclin-dependent kinase 10): involved in, IBA; ISO
- Ing4 (inhibitor of growth family, member 4): acts upstream of negative effect, ISO
- Tp53 (tumor protein p53): acts upstream of negative effect, ISO
- Usp50 (ubiquitin specific peptidase 50): involved in, IEA; ISO

Genes annotated directly: involved in, ISO (4):
Paxip1, Nek10, Pagr1, Ccnq

Further genes annotated to more specific terms (116):
Abraxas1 App Atad5 Atf5 Atm Atr Aurkb Babam1 Babam2 Blm Brca1 Brcc3 Brcc3dc Brd4 Brsk1 Brsk2 C1h10orf90 Camk2d Ccnb1 Ccnd1 Ccng1 Cdc14b Cdc25a Cdc25b Cdc25c
Cdc7 Cdk1 Cdk4 Cdk5rap3 Cdkn1a Cenpf Chek1 Chfr Chmp4c Clspn Creb3l1 Ctc1 Donson Dtl Dyrk3 Etaa1 Fbxo5 Fhl1 Foxn3 Foxo4 Fzr1 Gpr132 Gtpbp4 Hacd1 Hexim2
Hspa2 Hus1 Ier3 Inip Ints3 Kcnh5 Kif14 LOC134486336 Macroh2a1 Mark3 Mbd4 Mbtps1 Mbtps2 Miip Mir195 Mir19b1 Mir19b2 Mre11 Mrnip Mta3 Nabp1 Nabp2 Nae1 Nbn Nop53
Npm1 Pabir1 Pbx1 Pdik1l Pim1 Pinx1 Pkia Pkmyt1 Plk1 Prkcq Rab11a Rad17 Rad21 Rad51b Rad51c Rcc2 Rint1 Rnaseh2b Rrm1 Rrm2b Sin3a Smarcd3 Stk35 Stox1 Syf2
Taok1 Taok2 Taok3 Ticrr Trim39 Uimc1 Usp17l8 Usp17la Usp17la2 Usp17lh Vps4a Vps4b Wee1 Wnt10b Zfp830 Zfyve19
